Set: Pentalogy of Cantrell
Species: Homo sapiens
Database: Enrichr library Rare Diseases AutoRIF ARCHS4 Predictions
Set type: genes associated with a disease
Resource: https://amp.pharm.mssm.edu/geneshot/

Genes (200):
LMNB2, PTK7, VCP, TEAD2, CCND1, NIBAN2, ICMT, SURF4, ABL1, MYBBP1A, EXT1, PVR, MYO1C, AMOTL1, RP11-958N24.1, CLUH, DDB1, HUWE1, SHC1, TANC1, VCL, TEAD3, AP3D1, GANAB, NID1,
GTF3C1, PLXNB2, KPNB1, KDM5C, ZC3H7B, CALU, POFUT2, ADCY6, MYOCD, TRRAP, GALNT2, MMP15, FSTL1, UBR4, VARS1, AJUBA, KHSRP, HDLBP, SMTN, COL18A1, DAG1, DYNC1H1, NUP205, UPF1, SEC61A1,
FSCN1, SEPTIN10, HCFC1, SCARF2, PFKP, NCOR2, DAPK3, NFE2L1, ATP2A2, TEAD1, PTPRK, SLC4A2, PDIA4, SLC12A4, ITGB5, RRBP1, INPPL1, GPC1, INTS1, IRS1, KIF13A, CHPF, GCN1, PARVA, B4GALT2,
MPRIP, EEF2, SENP3, LZTS2, EFEMP2, ACTN4, ARHGAP35, FKBP10, PIEZO1, CDC42EP1, RANGAP1, TAOK2, AKT1, SCRIB, LAMC1, MOGS, CARM1, FLNA, SMG5, ERF, MGAT4B, PHRF1, CKAP4, SH3BP4, UBFD1,
IPO7, EIF3B, TRIM28, PKM, BLTP2, PDLIM7, RAD23B, HEG1, FLNB, LOXL1, NT5DC2, MFGE8, ARHGEF17, ANKRD52, BCL9L, CTNNA1, NOTCH2, CCDC85C, YAP1, COL5A1, PRRC2A, ALPK2, SMAD6, NID2, PRPF8,
CRIM1, ACTN1, PLOD1, KIF1C, BAG6, CHD4, FGFRL1, ILF3, CDC42BPB, PALM2AKAP2, NOMO1, COL4A5, NOP9, POFUT1, SND1, EIF4G1, KIRREL1, MLEC, COL4A2, MAP4, CHPF2, MRC2, TNFRSF12A, PLCG1, SPINDOC,
LAMB2, SLC39A7, TRAM2, WWC2, VASN, CAVIN1, PRKDC, TSPAN9, PXDN, RHBDF1, U2AF2, MYL9, EPHB4, SCAF1, CDK16, LOXL2, CNOT12, UBA1, HNRNPL, EPHA2, ATAD3A, USP5, MXRA8, STRN4, UBE3C,
LAMB1, CLIC4, PTBP1, PLXNA1, INCENP, CENPB, DVL3, SPTBN1, ITGB1, SYDE1, SERPINH1, TRIO, FBXL19, BSG, NACC1, SLC39A14, KANK2, CAD, NDST1, SMPD4, SLC1A5, BCAR1, LRRC59, AGRN, FERMT2
